# sevoflurane

Organism: Homo sapiens
Source: DrugCentral

Targets (22):
- GABRA1 (gamma-aminobutyric acid type A receptor subunit alpha1): positive allosteric modulator; mechanism of action; ion channel
- GABRA2 (gamma-aminobutyric acid type A receptor subunit alpha2): positive allosteric modulator; mechanism of action; ion channel
- GABRA3 (gamma-aminobutyric acid type A receptor subunit alpha3): positive allosteric modulator; mechanism of action; ion channel
- GABRA4 (gamma-aminobutyric acid type A receptor subunit alpha4): positive allosteric modulator; mechanism of action; ion channel
- GABRA5 (gamma-aminobutyric acid type A receptor subunit alpha5): positive allosteric modulator; mechanism of action; ion channel
- GABRA6 (gamma-aminobutyric acid type A receptor subunit alpha6): positive allosteric modulator; mechanism of action; ion channel
- GABRB1 (gamma-aminobutyric acid type A receptor subunit beta1): positive allosteric modulator; mechanism of action; ion channel
- GABRB2 (gamma-aminobutyric acid type A receptor subunit beta2): positive allosteric modulator; mechanism of action; ion channel
- GABRB3 (gamma-aminobutyric acid type A receptor subunit beta3): positive allosteric modulator; mechanism of action; ion channel
- GABRD (gamma-aminobutyric acid type A receptor subunit delta): positive allosteric modulator; mechanism of action; ion channel
- GABRE (gamma-aminobutyric acid type A receptor subunit epsilon): positive allosteric modulator; mechanism of action; ion channel
- GABRG1 (gamma-aminobutyric acid type A receptor subunit gamma1): positive allosteric modulator; mechanism of action; ion channel
- GABRG2 (gamma-aminobutyric acid type A receptor subunit gamma2): positive allosteric modulator; mechanism of action; ion channel
- GABRG3 (gamma-aminobutyric acid type A receptor subunit gamma3): positive allosteric modulator; mechanism of action; ion channel
- GABRP (gamma-aminobutyric acid type A receptor subunit pi): positive allosteric modulator; mechanism of action; ion channel
- GABRQ (gamma-aminobutyric acid type A receptor subunit theta): positive allosteric modulator; mechanism of action; ion channel
- GLRA1 (glycine receptor alpha 1): positive modulator; mechanism of action; ion channel
- KCNK10 (potassium two pore domain channel subfamily K member 10): opener; mechanism of action; ion channel
- KCNK18 (potassium two pore domain channel subfamily K member 18): opener; mechanism of action; ion channel
- KCNK2 (potassium two pore domain channel subfamily K member 2): opener; mechanism of action; ion channel
- KCNK3 (potassium two pore domain channel subfamily K member 3): opener; mechanism of action; ion channel
- KCNK9 (potassium two pore domain channel subfamily K member 9): opener; mechanism of action; ion channel
